# positive regulation of neurogenesis

Organism: Homo sapiens
Source: Harmonizome dataset GO Biological Process Annotations 2025
Set type: biological process
Association: gene-biological process associations from curated gene annotations
Measurement: association by literature curation

Any process that activates or increases the frequency, rate or extent of neurogenesis, the origin and formation of neurons. (Gene Ontology, GO_0050769)

Genes (65):
AMIGO1, ARMCX5-GPRASP2, CAPRIN1, CAPRIN2, CDKL3, CDKL5, CHODL, CTNNB1, CUL7, CUX1, CUX2, CX3CL1, CX3CR1, DCT, DISC1, DRD2, FBXW8, FMR1, FXR1, FXR2, FZD9, GPER1, IFNG, KDM1A, KHDC3L,
LIG4, LRP2, MAP6, METRN, MMP12, NAP1L1, NEURL1, NPTN, NRDC, NTRK2, NUMB, NUMBL, OBSL1, OPRM1, PLXNB1, PLXNB2, PLXNB3, PLXNC1, PLXND1, RASSF10, RBM15, RGS14, ROBO1, ROBO2, SERPINF1,
SHANK3, SKIL, SLIT2, SLITRK1, SMARCD3, SNW1, SOX11, SOX8, SS18L1, TGM2, TIAM1, TIAM2, TRIM32, VEGFA, ZNF335

Link: http://amigo.geneontology.org/amigo/term/GO:0050769
